spleen development
Macaca mulatta, Gene Ontology annotations

The process whose specific outcome is the progression of the spleen over time, from its formation to the mature structure. The spleen is a large vascular lymphatic organ composed of white and red pulp, involved both in hemopoietic and immune system functions.

Identifier: GO:0048536
Parent terms: is a hematopoietic or lymphoid organ development
Aspect: biological process
Evidence codes: IEA electronic annotation; ISS sequence or structural similarity

Genes annotated directly (2):
- FADD (Fas associated via death domain): involved in, IEA; ISS
- RIPK3 (receptor interacting serine/threonine kinase 3): involved in, ISS

Genes annotated directly: involved in, IEA (10):
PITX2, TRAF3IP2, CDH17, NKX2-5, TCF21, NXPE3, PCID2, BAP1, CITED2, ADAM17
